Organism: Rattus norvegicus
Source: Reactome, Enrichment Map gene sets
Note: members projected from human orthologs

Genes (2):
- Agmat (agmatinase)
- Azin2 (antizyme inhibitor 2)

Pathway: Agmatine biosynthesis
Identifier: 10185237
